arrhythmogenic right ventricular dysplasia 5
Caenorhabditis elegans, Alliance of Genome Resources disease annotations

An arrhythmogenic right ventricular dysplasia that has material basis in heterozygous mutation in the TMEM43 gene on chromosome 3p25.

Identifier: DOID:0110074
Synonyms: arrhythmogenic right ventricular cardiomyopathy 5; ARRHYTHMOGENIC RIGHT VENTRICULAR CARDIOMYOPATHY, TYPE 5; arrhythmogenic right ventricular dysplasia, type 5; ARVC5; ARVD5; familial arrhythmogenic right ventricular dysplasia 5
Parent terms: is a arrhythmogenic right ventricular cardiomyopathy; is a autosomal dominant disease
Evidence codes: IEA electronic annotation

Associated genes (1):
- rpsa-1 (Small ribosomal subunit protein uS2): implicated via orthology, IEA based on Rpsa (Mmu)
